Organism: Rattus norvegicus
Source: miEAA, miRWalk GO mature

microRNAs (2):
rno-miR-132-3p, rno-miR-1-3p

microRNA set: GO0042220 response to cocaine
